# DACH1 (dachshund family transcription factor 1)

Organism: Homo sapiens
Source: ChEA3 tissue library, cervix
Content: genes co-expressed with the factor in samples of this tissue

Co-expressed genes (300):
DPP4, ALDH1A2, COL21A1, FIBIN, RXFP1, ADCY8, MOXD1, LRRC17, PRSS35, MFAP4, STMN2, PTN, MGP, IL33, GREM1, RSPO2, CHRM2, RCAN2, ACSS3, TENM4, PRR16, CTHRC1, NAP1L3, TMEM132D, ASTN1,
CCL11, TMEM35A, TMEM252, SGIP1, VIM, CSRNP3, FAP, EPS8, LRRN4CL, PLXDC2, MFAP5, GPNMB, XG, CASP12, EDA2R, RSPO1, KRTAP1-5, PDGFD, GNA14, CCDC178, GRIA3, PKIG, LTBP2, TMEM200A, SPATA18,
FAT3, TMEM215, ALDH1A1, AKAP19, PCDHGA12, UBL3, CORO2B, DNAI3, DOK5, HYDIN2, PNMA8B, ANK2, CTSK, CDO1, LUM, HSPB2-C11orf52, BRINP1, ADGRL4, POSTN, SGCD, PTGER2, SFRP1, F2R, TCEAL7, ARHGAP24,
PCDH10, CATSPERT, C14orf132, PAMR1, LRCH2, NEFM, STON1, TSHZ3, IL17RD, NR2F2, OLFML3, LRFN5, SULF1, NLGN1, HSPB2, GTF2A1L, HEPH, KCND2, PDZRN3, MTCL3, ST8SIA2, COL6A3, TMSB15A, COL14A1, TCF4,
HPSE2, CDH13, MITF, MDK, KIAA1755, SELENOP, CYS1, DRAM1, PCDHGB7, CNRIP1, TMEM204, MEGF10, EMILIN1, NDN, PCDH18, DIXDC1, SNCAIP, PCDHGA3, SPON2, CTSO, RAB9B, FRZB, DACT1, RP13-565O16.2, THY1,
CLDN11, MMP23A, KCNK2, TRPA1, LRRN1, MMP2, SPOCK1, TMEFF1, PKD2, PDGFC, TCEAL5, THBS2, OR7E102P, ZNF502, SRPX2, CALD1, PTGDR, FNDC4, BEX4, TEK, PCDHGB4, C1QTNF5, PCDHGA11, GNG8, PCDHB5,
ABCA6, MIMS2, PLPP4, RP11-703I16.3, C1QTNF7, SPHKAP, MYLK, AP000349.1, AP000349.2, AMOT, MAP1B, ISLR, AEBP1, PLXNC1, METTL24, MYZAP, TRIB2, EFEMP2, CDH11, ABCA9, NR0B1, PTGES3P1, RNF144A, MAGEL2, PTGFR,
LOC100421166, ZNF454, KCNT2, ADAMTS7, RND3, DCN, SNAP91, PRKG2, DCAF12L2, RP11-798K23.5, MAGED4, ETV1, SNX30, COL8A2, HOXD12, COL6A1, MYO1D, PCDHA6, GSN, APPL2, H2BW2, VAT1L, GPRASP2, CLIP3, PLEKHA4,
B3GALNT2P1, PALLD, ESR1, HSD17B14, MMP3, MFGE8, LL0XNC01-240C2.1, PCDHGA4, COL6A2, TCEAL2, HMCN1, ZNF521, TIMP2, HOXD13, BGN, OLFML1, CTTNBP2, TAGLN, FAM162B, PURG, PLEKHH2, HOXA13, COL6A6, COL24A1, RBMXP4,
SERPING1, MAP1A, MEX3B, PARVA, RBM24, MAGED4B, TSPYL5, ASPN, PCDHA2, SNX9, RP11-848P1.7, MMP16, RHOJ, TPST1, MTATP6P16, C1S, MAGEH1, NPR2, KANK2, USP9YP21, KIDINS220, CNTN6, CDK19, CLIP2, AC009237.11,
TMOD1, LIMS4, PCDHGB2, CPXM1, KLHL4, STRADB, PXK, WNT2, PROS1, PCDHGB3, RECK, TP53INP1, PDE5A, PBXIP1, CEMIP, MAPK10, CNTNAP3P1, LPAR1, RP11-578F21.10, ADAM33, CYBRD1, TBC1D3E, POMC, RPS6KA2, PCDHB3,
ATP5PBP5, MCHR1, EVX2, GAS2, COL1A2, BCL2L10, CMTM3, NRP2, LOXL1, PCDHA3, PRDM8, ZNF804A, TMEM150C, DPYSL3, SYT11, ACOX2, PRRX1, ZMAT4, TRHDE, NIPAL2, HSPB6, GTF2IP4, MXRA8, ZNF135, PCDHB7
